inositol trisphosphate metabolic process (GO:0032957)
Mus musculus, miEAA, GO Annotations indirect mature

microRNAs (5):
- mmu-miR-340-5p
- mmu-miR-466d-5p
- mmu-miR-466i-5p
- mmu-miR-466k
- mmu-miR-466l-5p
